Set: hsa-miR-4670-3p
Species: Homo sapiens
Database: Harmonizome dataset TargetScan Predicted Nonconserved microRNA Targets
Link: http://www.targetscan.org/cgi-bin/targetscan/vert_70/targetscan.cgi?mirg=hsa-miR-4670-3p
Set type: microRNA
Association: target gene-microRNA associations predicted using nonconserved miRNA seed sequences
Measurement: association by computational motif search

Genes (412):
HNMT, TAS2R7, SIRT1, FGA, DAP, IGSF1, RGS18, SPATA21, CABP5, C4orf33, PUM2, NOP58, PNO1, TEX9, WDR17, KIR2DL2, TMEM230, CLDND1, ZNF280C, PTPRG, PLN, COX18, SPAG8, EBPL, DGKB,
THBS4, KIR2DL1, SIRAL2, CHAC2, KIR3DL2, MANEA, MTHFD2, GASK1B, SAMD13, IL5, HRH4, DDX60L, CYB5B, CCR3, PRB1, CREM, SEPTIN14, SYT4, COPG2, ZNF649, NR2C1, ZNF711, TMPRSS13, SENP2, TRPC6,
PRH2, AZI2, C4orf46, CCDC144NL, NIPAL3, CPXCR1, DNAJC25-GNG10, FBXL17, PRMT6, TTC3, ATXN2L, ANK3, ZBTB38, HAUS6, ANKRD34B, ASPH, PSG11, DARS1, PCDHB9, NAPB, GNG10, AXDND1, MTMR6, MSR1, CWC27,
DCK, CRISPLD1, ADPRM, ST6GALNAC1, HSPD1, VGLL3, PSG5, PRH1, GTF2H3, RAN, GBP6, HCN1, ABCB11, PSG2, STX11, YOD1, TRIM64B, CAMK4, STEAP2, FBXO36, ACBD5, SPAG11B, MAGEB18, PTK2B, PSG3,
FAM177A1, GP2, IFNA16, BPHL, COX19, EIF4H, ADI1, ANKFY1, SPATA13, TRIM64, DR1, UBASH3B, PDE4B, OPRM1, GBP1, CIMIP6, SDR9C7, ENDOD1, TRAFD1, ZNF18, CTSV, MAGEA4, SCGN, DUSP1, TUBE1,
ALDH5A1, ZNF619, TMEM106A, PREPL, SAMD12, YARS2, TMEM144, HLA-DPB1, DNAI4, FREM1, DDX54, TJP1, SHROOM3, FLJ44635, COX15, RWDD3, RIOK3, IQCK, UST, YLPM1, CATSPER2, GABRA5, DEGS1, DNAL1, SIK1,
MAP7, HHLA2, KLF8, ERBIN, ANKRD33B, BNIPL, PLD6, APBB2, TMTC2, FOXE1, NUTM2G, CARD9, BMPR1A, OIP5, SMIM19, CTTNBP2, SORD, KMT5B, ADAMTS17, SVEP1, P2RY13, ZFYVE28, RPS20, FIBIN, NUDT11,
GLT8D2, MRPS16, GTPBP8, CDADC1, SERTM1, SERINC5, FYCO1, PGRMC1, GPAT3, PCDHB4, EDEM3, NDUFAF6, XIRP2, VIPAS39, LAMP2, CMPK1, GPR158, G0S2, MAP3K7CL, ATP6V0A2, H2AZ2, FRMD7, DPP4, MRE11, UBE2W,
AKT3, NEXN, TMEM245, SIX1, RP1L1, PRR18, ATPAF1, SORT1, ARHGAP12, SLC5A7, ACOT1, GRIA2, PCDHB16, MC2R, HTR2A, IL13RA1, NDFIP2, PCDHGB7, DMRT3, LRRC4, ELL3, GPC5, TAF5L, HERC2, STAG3L4,
IL33, SPAG9, KLHL15, PITPNC1, RIMKLB, OLFM3, ADIPOR1, NBR1, RBBP5, LCP2, SH2D4B, SUPT7L, PTPRK, SCN3A, ACKR4, PDXDC1, MLF1, SULF2, SEC11A, MEIOC, RPP38-DT, MOCS3, KCNMB2, STAR, ZNF266,
SRPK1, RNF185, CD24, TDRD6, CACNB2, PPP2CA, SV2B, OTUD6A, RNASEH2B, ZKSCAN2, VMA12, GPATCH8, TPRG1L, PDXK, THAP1, CLMP, CTDSPL2, BEND2, LINC01205, CCNA2, E2F8, SLC4A7, PTGES3, MEN1, ZNF326,
PAX4, NUP160, CAVIN2, IL20RA, UNC79, MAPK10, MS4A14, SAP30L, HFM1, KRCC1, HMMR, SMC1B, KBTBD6, CDKN1B, WLS, GATM, TAFA3, GSKIP, CPPED1, B2M, PRRG1, ARHGEF26, S100Z, TYW1B, ARL1,
KRTCAP3, ANXA6, NAXD, TIFA, ING3, RNASE13, NDUFA6, MTMR10, FAM114A2, PABIR1, ITPKB, SPACA1, PLEKHA8, ARMH4, FUT8, RFC3, IER5, ZBTB2, ZNF324, FDX1, NDFIP1, OSBPL8, SFRP1, SKA2, RGS5,
SLC9C1, SLC17A6, MS4A1, PELI2, CCNT2, LEAP2, YWHAQ, SENP8, VPS26A, EFR3A, SLC71A1, IRAG1, KIFBP, GPR148, PRR4, FKBP7, ALMS1, NSG1, HBP1, TCF21, BCLAF3, ASAH1, TMT1B, PIP4P2, WDR47,
AMMECR1L, C10orf90, ZNF134, APC, FMR1, DCTD, LAMA5, TPM1, PSMB2, PDE4DIP, CDC50B, MSTN, EFNB3, ZNF665, CRBN, PRKAA1, ENOPH1, BCL2, UQCR10, CAPN6, C19orf53, MRM2, ALG6, KRIT1, RBM7,
PRB2, ZFP90, UBXN4, THUMPD2, GON7, SAV1, FPR3, NR3C1, MED17, GIMAP8, LRRC10, C6orf118, SLC25A27, LRRFIP1, PTPRD, PHLPP1, IFIT5, MS4A2, SVBP, KDM1A, BLOC1S2, PRIM2, RBM12B, CFHR5, BBOX1,
DCP2, AQP11, WSB2, KBTBD3, ARL6IP1, RSPO2, KPNA7, SLC25A36, VPS37A, ATP6AP2, PTPN20, TRHDE
